Regulon: HCA2 binding targets (part 2 of 4)
Species: Arabidopsis thaliana
Database: Plant Cistrome DAP-seq (O'Malley et al. 2016)
Family: C2C2dof
Product: Dof-type zinc finger DNA-binding family protein
GEO sample: GSM1925186
Assay: DAP-seq on native, methylated leaf genomic DNA
Peaks: 29881
Target rule: peak summit from 1,000 bp upstream to 200 bp downstream of the gene start

Genes with a peak near their start, continued:
AT2G23680, AT2G23700, AT2G23780, AT2G23790, AT2G23830, AT2G23890, AT2G23940, AT2G23945, AT2G23950, AT2G24020, AT2G24030, AT2G24040, AT2G24060, AT2G24140, AT2G24230, AT2G24250, AT2G24280, AT2G24285, AT2G24290, AT2G24310, AT2G24330, AT2G24360, AT2G24410, AT2G24420, AT2G24440,
AT2G24460, AT2G24513, AT2G24545, AT2G24615, AT2G24617, AT2G24696, AT2G24700, AT2G24755, AT2G24800, AT2G24810, AT2G24880, AT2G24945, AT2G24950, AT2G24990, AT2G25070, AT2G25220, AT2G25312, AT2G25320, AT2G25360, AT2G25370, AT2G25430, AT2G25460, AT2G25480, AT2G25560, AT2G25565,
AT2G25590, AT2G25605, AT2G25625, AT2G25650, AT2G25670, AT2G25690, AT2G25697, AT2G25730, AT2G25780, AT2G25790, AT2G25830, AT2G25910, AT2G25920, AT2G25950, AT2G25970, AT2G26030, AT2G26050, AT2G26160, AT2G26190, AT2G26230, AT2G26267, AT2G26270, AT2G26340, AT2G26380, AT2G26390,
AT2G26440, AT2G26600, AT2G26680, AT2G26692, AT2G26695, AT2G26720, AT2G26730, AT2G26790, AT2G26800, AT2G26810, AT2G26860, AT2G26882, AT2G27090, AT2G27130, AT2G27140, AT2G27160, AT2G27228, AT2G27270, AT2G27280, AT2G27310, AT2G27385, AT2G27389, AT2G27402, AT2G27500, AT2G27505,
AT2G27520, AT2G27535, AT2G27560, AT2G27570, AT2G27650, AT2G27680, AT2G27700, AT2G27710, AT2G27730, AT2G27740, AT2G28010, AT2G28060, AT2G28080, AT2G28085, AT2G28120, AT2G28130, AT2G28140, AT2G28150, AT2G28220, AT2G28270, AT2G28310, AT2G28315, AT2G28320, AT2G28330, AT2G28360,
AT2G28400, AT2G28401, AT2G28410, AT2G28480, AT2G28510, AT2G28540, AT2G28570, AT2G28580, AT2G28590, AT2G28660, AT2G28710, AT2G28720, AT2G28770, AT2G28810, AT2G28870, AT2G29250, AT2G29300, AT2G29320, AT2G29430, AT2G29770, AT2G29790, AT2G29800, AT2G29810, AT2G29860, AT2G29910,
AT2G29920, AT2G29995, AT2G30020, AT2G30050, AT2G30090, AT2G30115, AT2G30160, AT2G30180, AT2G30220, AT2G30350, AT2G30362, AT2G30450, AT2G30460, AT2G30540, AT2G30550, AT2G30600, AT2G30615, AT2G30620, AT2G30650, AT2G30670, AT2G30690, AT2G30695, AT2G30700, AT2G30710, AT2G30740,
AT2G30766, AT2G30890, AT2G30933, AT2G30940, AT2G30942, AT2G30960, AT2G30984, AT2G31050, AT2G31110, AT2G31140, AT2G31210, AT2G31271, AT2G31335, AT2G31345, AT2G31370, AT2G31390, AT2G31480, AT2G31490, AT2G31540, AT2G31550, AT2G31590, AT2G31620, AT2G31710, AT2G31820, AT2G31920,
AT2G31930, AT2G31940, AT2G32000, AT2G32050, AT2G32090, AT2G32110, AT2G32190, AT2G32200, AT2G32210, AT2G32240, AT2G32275, AT2G32280, AT2G32295, AT2G32310, AT2G32315, AT2G32340, AT2G32487, AT2G32710, AT2G32730, AT2G32785, AT2G32788, AT2G32820, AT2G32850, AT2G32880, AT2G32885,
AT2G33170, AT2G33180, AT2G33200, AT2G33320, AT2G33350, AT2G33360, AT2G33400, AT2G33435, AT2G33490, AT2G33509, AT2G33520, AT2G33620, AT2G33720, AT2G33830, AT2G33840, AT2G34000, AT2G34080, AT2G34100, AT2G34110, AT2G34123, AT2G34140, AT2G34150, AT2G34186, AT2G34190, AT2G34200,
AT2G34238, AT2G34240, AT2G34290, AT2G34320, AT2G34350, AT2G34380, AT2G34400, AT2G34480, AT2G34510, AT2G34530, AT2G34540, AT2G34585, AT2G34590, AT2G34620, AT2G34655, AT2G34670, AT2G34730, AT2G34800, AT2G34810, AT2G34890, AT2G34910, AT2G34950, AT2G35120, AT2G35130, AT2G35155,
AT2G35170, AT2G35250, AT2G35260, AT2G35280, AT2G35360, AT2G35390, AT2G35540, AT2G35580, AT2G35585, AT2G35680, AT2G35733, AT2G35736, AT2G35810, AT2G35820, AT2G35880, AT2G35900, AT2G35970, AT2G36026, AT2G36180, AT2G36290, AT2G36295, AT2G36340, AT2G36355, AT2G36410, AT2G36500,
AT2G36520, AT2G36550, AT2G36570, AT2G36600, AT2G36632, AT2G36650, AT2G36695, AT2G36710, AT2G36724, AT2G36780, AT2G36792, AT2G36881, AT2G36885, AT2G36916, AT2G36920, AT2G36950, AT2G37030, AT2G37035, AT2G37100, AT2G37110, AT2G37130, AT2G37150, AT2G37160, AT2G37200, AT2G37220,
AT2G37290, AT2G37362, AT2G37420, AT2G37435, AT2G37440, AT2G37520, AT2G37530, AT2G37540, AT2G37555, AT2G37600, AT2G37670, AT2G37810, AT2G37820, AT2G37870, AT2G37880, AT2G37900, AT2G37910, AT2G37930, AT2G37975, AT2G38090, AT2G38150, AT2G38180, AT2G38240, AT2G38250, AT2G38255,
AT2G38304, AT2G38370, AT2G38410, AT2G38420, AT2G38430, AT2G38480, AT2G38510, AT2G38610, AT2G38660, AT2G38680, AT2G38710, AT2G38730, AT2G38800, AT2G38830, AT2G38900, AT2G38920, AT2G38970, AT2G38995, AT2G39130, AT2G39240, AT2G39260, AT2G39270, AT2G39280, AT2G39300, AT2G39320,
AT2G39390, AT2G39400, AT2G39560, AT2G39710, AT2G39725, AT2G39790, AT2G39795, AT2G39850, AT2G39851, AT2G39860, AT2G39870, AT2G39950, AT2G39975, AT2G39980, AT2G40070, AT2G40081, AT2G40095, AT2G40110, AT2G40116, AT2G40120, AT2G40205, AT2G40230, AT2G40233, AT2G40240, AT2G40250,
AT2G40260, AT2G40290, AT2G40350, AT2G40360, AT2G40390, AT2G40400, AT2G40430, AT2G40440, AT2G40480, AT2G40500, AT2G40520, AT2G40530, AT2G40560, AT2G40570, AT2G40620, AT2G40630, AT2G40650, AT2G40745, AT2G40760, AT2G40802, AT2G40815, AT2G40820, AT2G40910, AT2G40935, AT2G40955,
AT2G40990, AT2G41020, AT2G41060, AT2G41170, AT2G41231, AT2G41233, AT2G41250, AT2G41330, AT2G41445, AT2G41451, AT2G41550, AT2G41620, AT2G41710, AT2G41800, AT2G41820, AT2G41835, AT2G41890, AT2G41905, AT2G41910, AT2G41920, AT2G41960, AT2G41970, AT2G41980, AT2G42030, AT2G42040,
AT2G42080, AT2G42100, AT2G42110, AT2G42320, AT2G42340, AT2G42350, AT2G42360, AT2G42450, AT2G42460, AT2G42470, AT2G42480, AT2G42485, AT2G42560, AT2G42670, AT2G42730, AT2G42910, AT2G42955, AT2G42970, AT2G42975, AT2G43018, AT2G43090, AT2G43110, AT2G43120, AT2G43150, AT2G43160,
AT2G43230, AT2G43320, AT2G43340, AT2G43420, AT2G43440, AT2G43445, AT2G43720, AT2G43760, AT2G43795, AT2G43850, AT2G43945, AT2G43990, AT2G44000, AT2G44070, AT2G44090, AT2G44120, AT2G44130, AT2G44140, AT2G44200, AT2G44210, AT2G44220, AT2G44250, AT2G44280, AT2G44290, AT2G44360,
AT2G44430, AT2G44581, AT2G44600, AT2G44660, AT2G44670, AT2G44760, AT2G44800, AT2G44830, AT2G44870, AT2G44930, AT2G44940, AT2G45100, AT2G45126, AT2G45161, AT2G45300, AT2G45340, AT2G45360, AT2G45380, AT2G45390, AT2G45434, AT2G45460, AT2G45540, AT2G45590, AT2G45750, AT2G45820,
AT2G45850, AT2G46200, AT2G46230, AT2G46250, AT2G46360, AT2G46380, AT2G46550, AT2G46580, AT2G46600, AT2G46630, AT2G46780, AT2G46787, AT2G46810, AT2G46890, AT2G46900, AT2G46940, AT2G47020, AT2G47120, AT2G47150, AT2G47200, AT2G47210, AT2G47250, AT2G47280, AT2G47390, AT2G47500,
AT2G47670, AT2G47790, AT2G47820, AT2G47960, AT2G47970, AT2G48020, AT2G48030, AT2G48075, AT2G48080, AT2G48090, AT2G48100, AT3G01060, AT3G01175, AT3G01270, AT3G01310, AT3G01325, AT3G01327, AT3G01331, AT3G01350, AT3G01380, AT3G01450, AT3G01472, AT3G01490, AT3G01660, AT3G01690,
AT3G01710, AT3G01720, AT3G01730, AT3G01750, AT3G01810, AT3G01960, AT3G02070, AT3G02120, AT3G02160, AT3G02220, AT3G02250, AT3G02290, AT3G02300, AT3G02330, AT3G02335, AT3G02340, AT3G02360, AT3G02370, AT3G02400, AT3G02480, AT3G02490, AT3G02500, AT3G02510, AT3G02530, AT3G02560,
AT3G02620, AT3G02690, AT3G02700, AT3G02710, AT3G02715, AT3G02740, AT3G02760, AT3G02770, AT3G02880, AT3G02910, AT3G03000, AT3G03010, AT3G03020, AT3G03100, AT3G03240, AT3G03270, AT3G03272, AT3G03280, AT3G03350, AT3G03440, AT3G03460, AT3G03500, AT3G03510, AT3G03550, AT3G03700,
AT3G03726, AT3G03730, AT3G03770, AT3G03790, AT3G03880, AT3G03930, AT3G04000, AT3G04040, AT3G04050, AT3G04300, AT3G04350, AT3G04470, AT3G04545, AT3G04590, AT3G04600, AT3G04732, AT3G04855, AT3G04860, AT3G04960, AT3G05050, AT3G05220, AT3G05250, AT3G05320, AT3G05327, AT3G05470,
AT3G05500, AT3G05540, AT3G05545, AT3G05570, AT3G05600, AT3G05602, AT3G05725, AT3G05741, AT3G05746, AT3G05770, AT3G05858, AT3G05910, AT3G05936, AT3G05937, AT3G05940, AT3G05975, AT3G06019, AT3G06070, AT3G06090, AT3G06125, AT3G06142, AT3G06145, AT3G06150, AT3G06200, AT3G06330,
AT3G06340, AT3G06390, AT3G06410, AT3G06435, AT3G06455, AT3G06545, AT3G06590, AT3G06620, AT3G06660, AT3G06670, AT3G06770, AT3G06778, AT3G06840, AT3G06890, AT3G07090, AT3G07110, AT3G07115, AT3G07120, AT3G07150, AT3G07210, AT3G07230, AT3G07270, AT3G07290, AT3G07320, AT3G07450,
AT3G07500, AT3G07510, AT3G07540, AT3G07568, AT3G07620, AT3G07690, AT3G07710, AT3G07720, AT3G07760, AT3G07790, AT3G07810, AT3G07820, AT3G07870, AT3G07930, AT3G08030, AT3G08600, AT3G08610, AT3G08620, AT3G08650, AT3G08660, AT3G08762, AT3G08943, AT3G08947, AT3G09010, AT3G09040,
AT3G09050, AT3G09140, AT3G09160, AT3G09162, AT3G09250, AT3G09340, AT3G09360, AT3G09380, AT3G09440, AT3G09505, AT3G09540, AT3G09550, AT3G09570, AT3G09630, AT3G09800, AT3G09970, AT3G09980, AT3G10015, AT3G10040, AT3G10120, AT3G10130, AT3G10180, AT3G10185, AT3G10190, AT3G10290,
AT3G10300, AT3G10330, AT3G10526, AT3G10585, AT3G10610, AT3G10680, AT3G10760, AT3G10790, AT3G10880, AT3G10915, AT3G10930, AT3G10986, AT3G11165, AT3G11180, AT3G11210, AT3G11230, AT3G11385, AT3G11390, AT3G11402, AT3G11405, AT3G11420, AT3G11490, AT3G11600, AT3G11680, AT3G11690,
AT3G11740, AT3G11760, AT3G11773, AT3G11830, AT3G11850, AT3G11860, AT3G11880, AT3G11930, AT3G12040, AT3G12050, AT3G12180, AT3G12210, AT3G12345, AT3G12350, AT3G12430, AT3G12470, AT3G12730, AT3G12760, AT3G12840, AT3G12915, AT3G12950, AT3G13000, AT3G13010, AT3G13020, AT3G13040,
AT3G13061, AT3G13062, AT3G13120, AT3G13130, AT3G13175, AT3G13180, AT3G13190, AT3G13277, AT3G13310, AT3G13335, AT3G13340, AT3G13433, AT3G13480, AT3G13500, AT3G13510, AT3G13525, AT3G13560, AT3G13580, AT3G13594, AT3G13630, AT3G13650, AT3G13660, AT3G13662, AT3G13680, AT3G13700,
AT3G13740, AT3G13760, AT3G13770, AT3G13800, AT3G13820, AT3G13880, AT3G13898, AT3G13900, AT3G13910, AT3G13930, AT3G13950, AT3G13980, AT3G13990, AT3G14075, AT3G14100, AT3G14170, AT3G14172, AT3G14185, AT3G14190, AT3G14205, AT3G14250, AT3G14260, AT3G14360, AT3G14410, AT3G14430,
AT3G14431, AT3G14475, AT3G14480, AT3G14560, AT3G14595, AT3G14700, AT3G14730, AT3G14780, AT3G14840, AT3G14860, AT3G14880, AT3G15055, AT3G15240, AT3G15260, AT3G15300, AT3G15350, AT3G15351, AT3G15356, AT3G15357, AT3G15380, AT3G15410, AT3G15420, AT3G15430, AT3G15530, AT3G15578,
AT3G15650, AT3G15690, AT3G15740, AT3G15750, AT3G15800, AT3G15810, AT3G15870, AT3G15890, AT3G15940, AT3G15970, AT3G15980, AT3G16010, AT3G16020, AT3G16060, AT3G16070, AT3G16160, AT3G16180, AT3G16210, AT3G16220, AT3G16230, AT3G16280, AT3G16330, AT3G16350, AT3G16530, AT3G16552,
AT3G16555, AT3G16560, AT3G16565, AT3G16660, AT3G16712, AT3G16750, AT3G16760, AT3G16800, AT3G16820, AT3G16880, AT3G16940, AT3G16960, AT3G16970, AT3G17080, AT3G17120, AT3G17155, AT3G17190, AT3G17225, AT3G17250, AT3G17261, AT3G17265, AT3G17270, AT3G17340, AT3G17350, AT3G17370,
AT3G17380, AT3G17400, AT3G17410, AT3G17490, AT3G17500, AT3G17550, AT3G17560, AT3G17570, AT3G17580, AT3G17740, AT3G17750, AT3G17800, AT3G17830, AT3G17920, AT3G17940, AT3G17950, AT3G17998, AT3G18020, AT3G18050, AT3G18180, AT3G18210, AT3G18215, AT3G18230, AT3G18300, AT3G18340,
AT3G18420, AT3G18430, AT3G18450, AT3G18470, AT3G18500, AT3G18580, AT3G18640, AT3G18770, AT3G18773, AT3G18900, AT3G18930, AT3G18940, AT3G18950, AT3G19030, AT3G19035, AT3G19055, AT3G19085, AT3G19100, AT3G19230, AT3G19235, AT3G19240, AT3G19330, AT3G19340, AT3G19360, AT3G19370,
AT3G19440, AT3G19460, AT3G19500, AT3G19550, AT3G19680, AT3G19790, AT3G19800, AT3G19850, AT3G20010, AT3G20030, AT3G20155, AT3G20180, AT3G20200, AT3G20230, AT3G20260, AT3G20270, AT3G20380, AT3G20390, AT3G20430, AT3G20450, AT3G20490, AT3G20557, AT3G20620, AT3G20640, AT3G20730,
AT3G20760, AT3G20885, AT3G20898, AT3G20920, AT3G20930, AT3G20966, AT3G21080, AT3G21140, AT3G21215, AT3G21300, AT3G21310, AT3G21330, AT3G21338, AT3G21390, AT3G21410, AT3G21540, AT3G21600, AT3G21610, AT3G21620, AT3G21650, AT3G21680, AT3G21710, AT3G21770, AT3G21810, AT3G21940,
AT3G21950, AT3G21970, AT3G22020, AT3G22022, AT3G22070, AT3G22072, AT3G22080, AT3G22090, AT3G22100, AT3G22104, AT3G22150, AT3G22220, AT3G22260, AT3G22270, AT3G22275, AT3G22345, AT3G22436, AT3G22440, AT3G22510, AT3G22520, AT3G22530, AT3G22540, AT3G22550, AT3G22560, AT3G22580,
AT3G22600, AT3G22620, AT3G22660, AT3G22690, AT3G22720, AT3G22723, AT3G22800, AT3G22810, AT3G22850, AT3G22870, AT3G22940, AT3G22968, AT3G22970, AT3G23145, AT3G23160, AT3G23170, AT3G23175, AT3G23180, AT3G23190, AT3G23200, AT3G23255, AT3G23300, AT3G23310, AT3G23320, AT3G23360,
AT3G23390, AT3G23420, AT3G23680, AT3G23685, AT3G23690, AT3G23760, AT3G23770, AT3G23870, AT3G23910, AT3G23930, AT3G23940, AT3G23955, AT3G23960, AT3G24110, AT3G24120, AT3G24180, AT3G24210, AT3G24250, AT3G24420, AT3G24510, AT3G24518, AT3G24535, AT3G24542, AT3G24570, AT3G24580,
AT3G24600, AT3G24610, AT3G24700, AT3G24840, AT3G25030, AT3G25090, AT3G25120, AT3G25130, AT3G25150, AT3G25160, AT3G25190, AT3G25200, AT3G25210, AT3G25233, AT3G25240, AT3G25260, AT3G25270, AT3G25280, AT3G25460, AT3G25470, AT3G25490, AT3G25577, AT3G25580, AT3G25590, AT3G25597,
AT3G25610, AT3G25640, AT3G25660, AT3G25670, AT3G25700, AT3G25727, AT3G25750, AT3G25790, AT3G25795, AT3G25850, AT3G25970, AT3G26020, AT3G26040, AT3G26350, AT3G26380, AT3G26430, AT3G26450, AT3G26460, AT3G26470, AT3G26480, AT3G26510, AT3G26511, AT3G26560, AT3G26561, AT3G26590,
AT3G26612, AT3G26616, AT3G26670, AT3G26700, AT3G26747, AT3G26750, AT3G26760, AT3G26820, AT3G26850, AT3G26880, AT3G26890, AT3G26934, AT3G26935, AT3G26950, AT3G27027, AT3G27040, AT3G27050, AT3G27090, AT3G27100, AT3G27150, AT3G27230, AT3G27290, AT3G27320, AT3G27329, AT3G27330,
AT3G27340, AT3G27350, AT3G27390, AT3G27400, AT3G27415, AT3G27416, AT3G27420, AT3G27490, AT3G27520, AT3G27570, AT3G27590, AT3G27630, AT3G27640, AT3G27700, AT3G27809, AT3G27835, AT3G27884, AT3G28140, AT3G28155, AT3G28190, AT3G28216, AT3G28220, AT3G28243, AT3G28250, AT3G28280,
AT3G28310, AT3G28330, AT3G28450, AT3G28530, AT3G28540, AT3G28550, AT3G28580, AT3G28600, AT3G28610, AT3G28620, AT3G28640, AT3G28660, AT3G28680, AT3G28690, AT3G28695, AT3G28700, AT3G28710, AT3G28715, AT3G28760, AT3G28770, AT3G28820, AT3G28850, AT3G28870, AT3G28899, AT3G28925,
AT3G28940, AT3G28950, AT3G28958, AT3G28960, AT3G29034, AT3G29036, AT3G29050, AT3G29075, AT3G29080, AT3G29130, AT3G29170, AT3G29255, AT3G29260, AT3G29280, AT3G29305, AT3G29310, AT3G29410, AT3G29431, AT3G29633, AT3G29797, AT3G29830, AT3G30160, AT3G30220, AT3G30230, AT3G30235,
AT3G30247, AT3G30280, AT3G30345, AT3G30391, AT3G30778, AT3G30820, AT3G32036, AT3G32040, AT3G32130, AT3G32160, AT3G32180, AT3G32200, AT3G32400, AT3G32904, AT3G32940, AT3G32980, AT3G33187, AT3G33528, AT3G33530, AT3G41761, AT3G42130, AT3G42155, AT3G42160, AT3G42660, AT3G42770,
AT3G42830, AT3G42850, AT3G42860, AT3G42870, AT3G42940, AT3G43150, AT3G43220, AT3G43250, AT3G43291, AT3G43402, AT3G43430, AT3G43431, AT3G43490, AT3G43610, AT3G43670, AT3G43750, AT3G43833, AT3G43850, AT3G43880, AT3G43890, AT3G43900, AT3G43960, AT3G44070, AT3G44080, AT3G44090,
AT3G44130, AT3G44150, AT3G44171, AT3G44220, AT3G44240, AT3G44440, AT3G44580, AT3G44690, AT3G44710, AT3G44716, AT3G44780, AT3G44800, AT3G44810, AT3G44820, AT3G44830, AT3G44955, AT3G44960, AT3G44970, AT3G45093, AT3G45160, AT3G45210, AT3G45230, AT3G45243, AT3G45248, AT3G45252,
AT3G45275, AT3G45285, AT3G45330, AT3G45390, AT3G45400, AT3G45430, AT3G45443, AT3G45460, AT3G45525, AT3G45555, AT3G45570, AT3G45630, AT3G45670, AT3G45800, AT3G45810, AT3G45830, AT3G45851, AT3G45990, AT3G46110, AT3G46190, AT3G46240, AT3G46270, AT3G46300, AT3G46420, AT3G46430,
AT3G46570, AT3G46680, AT3G46690, AT3G46700, AT3G46720, AT3G46730, AT3G46800, AT3G46875, AT3G46880, AT3G46901, AT3G46990, AT3G47030, AT3G47050, AT3G47120, AT3G47130, AT3G47150, AT3G47160, AT3G47200, AT3G47210, AT3G47250, AT3G47295, AT3G47400, AT3G47410, AT3G47560, AT3G47570,
AT3G47590, AT3G47610, AT3G47800, AT3G47910, AT3G47980, AT3G48030, AT3G48060, AT3G48180, AT3G48185, AT3G48205, AT3G48208, AT3G48209, AT3G48230, AT3G48275, AT3G48390, AT3G48420, AT3G48440, AT3G48450, AT3G48480, AT3G48510, AT3G48540, AT3G48550, AT3G48570, AT3G48710, AT3G48745,
AT3G48820, AT3G48830, AT3G48840, AT3G48880, AT3G48970, AT3G48980, AT3G49060, AT3G49115, AT3G49140, AT3G49142, AT3G49150, AT3G49200, AT3G49210, AT3G49307, AT3G49350, AT3G49450, AT3G49480, AT3G49510, AT3G49540, AT3G49650, AT3G49710, AT3G49725, AT3G49800, AT3G49810, AT3G49820,
AT3G49930, AT3G49950, AT3G49990, AT3G50010, AT3G50020, AT3G50040, AT3G50050, AT3G50120, AT3G50123, AT3G50180, AT3G50190, AT3G50200, AT3G50230, AT3G50340, AT3G50350, AT3G50380, AT3G50390, AT3G50505, AT3G50550, AT3G50620, AT3G50650, AT3G50651, AT3G50695, AT3G50710, AT3G50730,
AT3G50751, AT3G50764, AT3G50780, AT3G50800, AT3G50808, AT3G50810, AT3G50835, AT3G50840, AT3G50845, AT3G50860, AT3G50880, AT3G50910, AT3G50925, AT3G50940, AT3G51057, AT3G51070, AT3G51075, AT3G51130, AT3G51180, AT3G51230, AT3G51290, AT3G51320, AT3G51325, AT3G51620, AT3G51632,
AT3G51670, AT3G51710, AT3G51720, AT3G51750, AT3G51870, AT3G51930, AT3G51950, AT3G51980, AT3G51990, AT3G52072, AT3G52240, AT3G52250, AT3G52260, AT3G52285, AT3G52330, AT3G52360, AT3G52480, AT3G52490, AT3G52510, AT3G52520, AT3G52530, AT3G52535, AT3G52580, AT3G52610, AT3G52630,
AT3G52740, AT3G52748, AT3G52800, AT3G52870, AT3G52900, AT3G52905, AT3G52920, AT3G52941, AT3G52950, AT3G52990, AT3G53010, AT3G53065, AT3G53070, AT3G53190, AT3G53235, AT3G53270, AT3G53380, AT3G53390, AT3G53560, AT3G53580, AT3G53590, AT3G53600, AT3G53690, AT3G53820, AT3G53850,
AT3G53930, AT3G53950, AT3G54040, AT3G54080, AT3G54120, AT3G54150, AT3G54160, AT3G54210, AT3G54270, AT3G54290, AT3G54390, AT3G54410, AT3G54440, AT3G54500, AT3G54510, AT3G54550, AT3G54570, AT3G54625, AT3G54630, AT3G54680, AT3G54740, AT3G54760, AT3G54780, AT3G54830, AT3G54925,
AT3G55050, AT3G55080, AT3G55240, AT3G55290, AT3G55410, AT3G55420, AT3G55430, AT3G55520, AT3G55640, AT3G55677, AT3G55720, AT3G55735, AT3G55890, AT3G55930, AT3G55940, AT3G55960, AT3G56230, AT3G56350, AT3G56360, AT3G56370, AT3G56408, AT3G56410, AT3G56430, AT3G56460, AT3G56470,
AT3G56480, AT3G56510, AT3G56520, AT3G56540, AT3G56570, AT3G56580, AT3G56590, AT3G56600, AT3G56720, AT3G56760, AT3G56790, AT3G56810, AT3G57010, AT3G57070, AT3G57072, AT3G57120, AT3G57160, AT3G57210, AT3G57220, AT3G57250, AT3G57310, AT3G57400, AT3G57450, AT3G57460, AT3G57590,
AT3G57600, AT3G57630, AT3G57640, AT3G57700, AT3G57710, AT3G57720, AT3G57780, AT3G57830, AT3G57880, AT3G57930, AT3G57940, AT3G57950, AT3G57965, AT3G57970, AT3G57990, AT3G58030, AT3G58035, AT3G58140, AT3G58210, AT3G58220, AT3G58290, AT3G58310, AT3G58320, AT3G58370, AT3G58380,
AT3G58420, AT3G58440, AT3G58450, AT3G58510, AT3G58590, AT3G58630, AT3G58660, AT3G58670, AT3G58720, AT3G58730, AT3G58760, AT3G58770, AT3G58800, AT3G58877, AT3G58880, AT3G58890, AT3G59020, AT3G59040, AT3G59070, AT3G59080, AT3G59150, AT3G59210, AT3G59230, AT3G59290, AT3G59300,
AT3G59320, AT3G59340, AT3G59350, AT3G59370, AT3G59430, AT3G59440, AT3G59450, AT3G59460, AT3G59480, AT3G59540, AT3G59570, AT3G59580, AT3G59590, AT3G59610, AT3G59620, AT3G59660, AT3G59670, AT3G59680, AT3G59730, AT3G59740, AT3G59750, AT3G59765, AT3G59850, AT3G59890, AT3G59926,
AT3G59950, AT3G60040, AT3G60075, AT3G60080, AT3G60110, AT3G60210, AT3G60245, AT3G60260, AT3G60310, AT3G60320, AT3G60450, AT3G60510, AT3G60520, AT3G60680, AT3G60700, AT3G60710, AT3G60790, AT3G60800, AT3G60810, AT3G60850, AT3G60980, AT3G61010, AT3G61111, AT3G61170, AT3G61280,
AT3G61310, AT3G61390, AT3G61571, AT3G61610, AT3G61660, AT3G61670, AT3G61690, AT3G61700, AT3G61723, AT3G61763, AT3G61770, AT3G61790, AT3G61820, AT3G61825, AT3G61840, AT3G61898, AT3G61900, AT3G61920, AT3G61950, AT3G61960, AT3G61962, AT3G62010, AT3G62040, AT3G62050, AT3G62060,
AT3G62070, AT3G62080, AT3G62097, AT3G62270, AT3G62380, AT3G62422, AT3G62460, AT3G62499, AT3G62500, AT3G62530, AT3G62580, AT3G62630, AT3G62650, AT3G62790, AT3G62820, AT3G62870, AT3G62900, AT3G62930, AT3G62960, AT3G62970, AT3G62988, AT3G62990, AT3G63003, AT3G63006, AT3G63020,
AT3G63050, AT3G63070, AT3G63233, AT3G63240, AT3G63270, AT3G63340, AT3G63450, AT3G66652, AT4G00130, AT4G00160, AT4G00250, AT4G00270, AT4G00305, AT4G00320, AT4G00420, AT4G00560, AT4G00872, AT4G00880, AT4G00890, AT4G00893, AT4G00895, AT4G00910, AT4G00940, AT4G00955, AT4G00960,
AT4G00980, AT4G00985, AT4G01020, AT4G01090, AT4G01130, AT4G01150, AT4G01180, AT4G01400, AT4G01410, AT4G01455, AT4G01460, AT4G01575, AT4G01580, AT4G01593, AT4G01600, AT4G01671, AT4G01735, AT4G01740, AT4G01860, AT4G01865, AT4G01895, AT4G01960, AT4G01985, AT4G02005, AT4G02030,
AT4G02055, AT4G02100, AT4G02160, AT4G02170, AT4G02180, AT4G02200, AT4G02325, AT4G02410, AT4G02425, AT4G02480, AT4G02540, AT4G02610, AT4G02620, AT4G02630, AT4G02660, AT4G02690, AT4G02800, AT4G02860, AT4G02940, AT4G02950, AT4G03010, AT4G03020, AT4G03040, AT4G03100, AT4G03115,
AT4G03120, AT4G03140, AT4G03230, AT4G03260, AT4G03360, AT4G03370, AT4G03420, AT4G03440, AT4G03443, AT4G03565, AT4G03566, AT4G03635, AT4G03827, AT4G04078, AT4G04180, AT4G04200, AT4G04315, AT4G04320, AT4G04340, AT4G04460, AT4G04630, AT4G04650, AT4G04670, AT4G04690, AT4G04730,
AT4G04750, AT4G04925, AT4G04953, AT4G04957, AT4G04960, AT4G04972, AT4G04980, AT4G05018, AT4G05060, AT4G05170, AT4G05250, AT4G05260, AT4G05370, AT4G05497, AT4G05523, AT4G05540, AT4G05590, AT4G06490, AT4G06536, AT4G06599, AT4G06676, AT4G06688, AT4G07524, AT4G07786, AT4G07820,
AT4G07825, AT4G07950, AT4G08039, AT4G08160, AT4G08170, AT4G08176, AT4G08260, AT4G08345, AT4G08450, AT4G08455, AT4G08460, AT4G08530, AT4G08570, AT4G08690, AT4G08740, AT4G08780, AT4G08850, AT4G08868, AT4G08869, AT4G08990, AT4G09040, AT4G09070, AT4G09090, AT4G09130, AT4G09150,
AT4G09160, AT4G09170, AT4G09190, AT4G09340, AT4G09360, AT4G09462, AT4G09500, AT4G09640, AT4G09660, AT4G09690, AT4G09880, AT4G09930, AT4G09940, AT4G09950, AT4G09965, AT4G09970, AT4G10030, AT4G10112, AT4G10130, AT4G10140, AT4G10150, AT4G10160, AT4G10190, AT4G10260, AT4G10265,
AT4G10270, AT4G10300, AT4G10360, AT4G10390, AT4G10480, AT4G10490, AT4G10507, AT4G10613, AT4G10630, AT4G10650, AT4G10680, AT4G10720, AT4G10730, AT4G10740, AT4G10750, AT4G10890, AT4G10925, AT4G10940, AT4G10955, AT4G11120, AT4G11160, AT4G11170, AT4G11211, AT4G11270, AT4G11300,
AT4G11320, AT4G11400, AT4G11430, AT4G11440, AT4G11450, AT4G11521, AT4G11560, AT4G11570, AT4G11670, AT4G11680, AT4G11690, AT4G11750, AT4G11790, AT4G11910, AT4G11950, AT4G11970, AT4G11990, AT4G12060, AT4G12090, AT4G12100, AT4G12140, AT4G12150, AT4G12210, AT4G12240, AT4G12334,
AT4G12360, AT4G12405, AT4G12450, AT4G12580, AT4G12617, AT4G12690, AT4G12790, AT4G12820, AT4G12825, AT4G12830, AT4G12840, AT4G12850, AT4G12890, AT4G12917, AT4G12950, AT4G12980, AT4G13000, AT4G13030, AT4G13180, AT4G13261, AT4G13266, AT4G13360, AT4G13450, AT4G13505, AT4G13530,
AT4G13575, AT4G13580, AT4G13590, AT4G13600, AT4G13650, AT4G13690, AT4G13710, AT4G13720, AT4G13730, AT4G13780, AT4G13820, AT4G13918, AT4G13965, AT4G13990, AT4G14000, AT4G14020, AT4G14060, AT4G14090, AT4G14096, AT4G14160, AT4G14165, AT4G14200, AT4G14226, AT4G14240, AT4G14250,
AT4G14251, AT4G14290, AT4G14300, AT4G14301, AT4G14320, AT4G14330, AT4G14342, AT4G14358, AT4G14370, AT4G14380, AT4G14403, AT4G14450, AT4G14480, AT4G14490, AT4G14500, AT4G14548, AT4G14740, AT4G14746, AT4G14820, AT4G14930, AT4G14990, AT4G15000, AT4G15053, AT4G15061, AT4G15080,
AT4G15140, AT4G15160, AT4G15165, AT4G15242, AT4G15260, AT4G15270, AT4G15420, AT4G15430, AT4G15640, AT4G15650, AT4G15660, AT4G15670, AT4G15680, AT4G15690, AT4G15700, AT4G15710, AT4G15720, AT4G15755, AT4G15790, AT4G15830, AT4G15840, AT4G15930, AT4G15990, AT4G16000, AT4G16024,
AT4G16040, AT4G16050, AT4G16080, AT4G16090, AT4G16100, AT4G16140, AT4G16141, AT4G16165, AT4G16200, AT4G16360, AT4G16442, AT4G16447, AT4G16451, AT4G16460, AT4G16465, AT4G16470, AT4G16475, AT4G16550, AT4G16560, AT4G16580, AT4G16610, AT4G16640, AT4G16650, AT4G16680, AT4G16695,
AT4G16720, AT4G16745, AT4G16748, AT4G16750, AT4G16765, AT4G16770, AT4G16790, AT4G16800, AT4G16807, AT4G16850, AT4G17150, AT4G17180, AT4G17215, AT4G17240, AT4G17245, AT4G17250, AT4G17360, AT4G17370, AT4G17430, AT4G17440, AT4G17453, AT4G17486, AT4G17505, AT4G17565, AT4G17590,
AT4G17620, AT4G17650, AT4G17660, AT4G17720, AT4G17765, AT4G17810, AT4G17900, AT4G17960, AT4G17990, AT4G17998, AT4G18000, AT4G18030, AT4G18110, AT4G18150, AT4G18180, AT4G18220, AT4G18280, AT4G18282, AT4G18340, AT4G18422, AT4G18425, AT4G18440, AT4G18465, AT4G18500, AT4G18520
